# muscular dystrophy-dystroglycanopathy (congenital with brain and eye anomalies), type A1

Organism: Homo sapiens
Source: GenCC gene-disease validity submissions

Genes (1):
- POMT1 (protein O-mannosyltransferase 1): definitive (autosomal recessive, Ambry Genetics); strong (autosomal recessive, Genomics England PanelApp); strong (autosomal recessive, Laboratory for Molecular Medicine); definitive (autosomal recessive, G2P) PMID:11053679 PMID:11320179

Identifier: MONDO:0009364
